Organism: Mus musculus
Source: Gene Ontology annotations
Aspect: molecular function
Evidence codes: IEA electronic annotation; ISO sequence orthology

Genes annotated directly (2):
- Birc2 (baculoviral IAP repeat-containing 2): enables, IEA; ISO
- Cdk6 (cyclin dependent kinase 6): enables, IEA; ISO

GO term: FBXO family protein binding
Binding to a member of the FBXO protein family. Members of this family have an F-box protein motif of approximately 50 amino acids that functions as a site of protein-protein interaction.
Identifier: GO:0098770
Parent terms: is a protein binding
